Gene list: cytokine biosynthetic process
Species: Homo sapiens
Database: Harmonizome dataset GO Biological Process Annotations
Description: The chemical reactions and pathways resulting in the formation of cytokines, any of a group of proteins that function to control the survival, growth and differentiation of tissues and cells, and which have autocrine and paracrine activity. (Gene Ontology, GO_0042089)
Link: http://amigo.geneontology.org/amigo/term/GO:0042089
Set type: biological process
Association: gene-biological process associations from curated gene annotations
Measurement: association by literature curation

Genes (17):
IRF7, IL17F, CD28, PAWR, CMA1, IRF9, IL12B, PCSK5, IRF3, IFNAR1, BCL10, IL19, IL18, IL1RAP, CEBPE, NOD1, IL4
